# pyridoxal 5'-phosphate biosynthetic process

Organism: Arabidopsis thaliana
Source: Gene Ontology annotations
Aspect: biological process
Evidence codes: IBA biological aspect of ancestor; IEA electronic annotation

The chemical reactions and pathways resulting in the formation of pyridoxal phosphate, pyridoxal phosphorylated at the hydroxymethyl group of C-5, the active form of vitamin B6.

Genes annotated directly (3):
- PDX1L4 (putative PDX1-like protein 4): involved in, IEA
- PPOX: involved in, IBA
- AT2G46580 (Pyridoxamine 5'-phosphate oxidase family protein): involved in, IBA

Genes annotated directly: involved in, IEA; IBA (4):
- PDX1.1 (pyridoxine biosynthesis 1.1)
- PDX1.2 (pyridoxine biosynthesis 1.2)
- PDX2 (pyridoxine biosynthesis 2)
- RSR4 (Aldolase-type TIM barrel family protein)

Further genes annotated to more specific terms (2):
- SOS4 (pfkB-like carbohydrate kinase family protein)
- PLR1 (NAD(P)-linked oxidoreductase superfamily protein)

Identifier: GO:0042823
Synonyms: active vitamin B6 biosynthesis; active vitamin B6 biosynthetic process; pyridoxal phosphate anabolism; pyridoxal phosphate biosynthesis; pyridoxal phosphate formation; pyridoxal phosphate synthesis
Parent terms: is a vitamin B6 biosynthetic process; is a pyridoxal 5'-phosphate metabolic process; is a aldehyde biosynthetic process; is a organophosphate biosynthetic process
Child terms with annotated genes: pyridoxal 5'-phosphate salvage (3)
